# EIF3C

Organism: Homo sapiens
Source: miEAA, NPInter precursor

microRNAs (2):
- hsa-mir-99b
- hsa-mir-320a
